retinal arterial tortuosity
Homo sapiens, Rat Genome Database disease ontology annotations

An artery disease characterized by pronounced tortuosity of second- and third-order retinal arteries with normal first-order arteries and venous system that has material basis in heterozygous mutation in the COL4A1 gene on chromosome 13q34.

Identifier: DOID:0111547
Synonyms: RATOR; retinal arteriolar tortuosity; RETINAL HEMORRHAGE WITH VASCULAR TORTUOSITY; tortuosity of retinal arteries
Parent terms: is a autosomal dominant disease; is a artery disease; is a retinal disease; is a Retinal Hemorrhage; is a Vascular Malformations
Evidence codes: IAGP association of genotype and phenotype

Genes annotated directly (2):
- COL4A1 (collagen type IV alpha 1 chain): IAGP from OMIM; IAGP from ClinVar PMID:16598045; IAGP from ClinVar PMID:17078022; 3 more
- KAT6B (lysine acetyltransferase 6B): IAGP from ClinVar PMID:25741868
